Cercopithecine betaherpesvirus 5 membrane protein US12B (gene: US12B)
Homo sapiens, Enrichr library Virus-Host PPI P-HIPSTer 2020

Set type: human proteins that interact, or are predicted to interact, with a virus or viral protein
Resource: http://phipster.org/

Genes (10):
EZR ESR1 GRB2 EP300 SRC ATM TERF2 STAT1 TERF1 STAT3
